ITGB2
Homo sapiens, Harmonizome dataset MSigDB Cancer Gene Co-expression Modules

integrin, beta 2 (complement component 3 receptor 3 and 4 subunit). This gene encodes an integrin beta chain, which combines with multiple different alpha chains to form different integrin heterodimers. Integrins are integral cell-surface proteins that participate in cell adhesion as well as cell-surface mediated signalling. The encoded protein plays an important role in immune response and defects in this gene cause leukocyte adhesion deficiency. Alternative splicing results in multiple transcript variants. [provided by RefSeq, Dec 2014] (NCBI Entrez Gene Database, 3689)

Link: http://www.broadinstitute.org/gsea/msigdb/cards/GNF2_ITGB2
Set type: co-expressed gene
Association: gene-gene associations by co-expression of genes across collections of microarray samples
Measurement: gene expression by microarray or RNA-seq

Genes (57):
ACAP2, ADA2, ADAM8, ADGRE5, AIF1, AOAH, APOBR, ARRB2, BIN2, CASP1, CMTM6, DOK2, DPEP2, EFHD2, ELF4, FBXL5, FCER1G, FGR, FMNL1, GMFG, GMIP, HCK, HCLS1, HSD17B11, ICAM3,
IL10RA, IQGAP1, IRF1, ITGAM, ITGAX, ITGB2, LILRA1, LST1, MCL1, MSN, MYD88, MYO1F, OSTF1, PECAM1, PLCB2, PSTPIP1, PTGER4, PYCARD, RAB27A, RGS2, RHOG, RIN3, S100A4, SELPLG, SH3BGRL3,
TCIRG1, THEMIS2, TMEM127, TNFRSF1B, TUT7, TYROBP, WAS
